Organism: Caenorhabditis elegans
Source: GTRD 18.06
Method: at least one ChIP-seq meta-cluster of the factor in the promoter, -1000 to +100 bp from the transcription start site

Bound genes (2916):
21ur-10205 21ur-10250 21ur-10279 21ur-10291 21ur-10433 21ur-10547 21ur-10564 21ur-10581 21ur-10649 21ur-10851 21ur-10890 21ur-10927 21ur-10941 21ur-11069 21ur-11090 21ur-11151 21ur-11187 21ur-11261 21ur-11355 21ur-11359 21ur-11384 21ur-1139 21ur-11431 21ur-11432 21ur-11604
21ur-11631 21ur-11780 21ur-11836 21ur-11966 21ur-12080 21ur-12119 21ur-12279 21ur-12467 21ur-12468 21ur-12485 21ur-12496 21ur-12499 21ur-1261 21ur-12729 21ur-12734 21ur-12748 21ur-12756 21ur-12767 21ur-12807 21ur-12859 21ur-12910 21ur-12945 21ur-13 21ur-13170 21ur-13200
21ur-13202 21ur-13256 21ur-13268 21ur-1328 21ur-13318 21ur-13331 21ur-13371 21ur-13424 21ur-13429 21ur-13444 21ur-13550 21ur-13616 21ur-13723 21ur-13751 21ur-138 21ur-13889 21ur-14023 21ur-14027 21ur-14051 21ur-14312 21ur-14318 21ur-14391 21ur-14492 21ur-14516 21ur-14690
21ur-14718 21ur-14724 21ur-14804 21ur-14806 21ur-14860 21ur-14930 21ur-15024 21ur-15099 21ur-15210 21ur-15257 21ur-15409 21ur-15419 21ur-15445 21ur-15464 21ur-15522 21ur-15640 21ur-1581 21ur-1596 21ur-1645 21ur-1815 21ur-1867 21ur-192 21ur-1984 21ur-2072 21ur-2177
21ur-220 21ur-2237 21ur-2298 21ur-2361 21ur-2376 21ur-2462 21ur-2469 21ur-2599 21ur-2764 21ur-2771 21ur-2888 21ur-3044 21ur-3045 21ur-3147 21ur-3150 21ur-3160 21ur-3542 21ur-356 21ur-3625 21ur-3718 21ur-3758 21ur-3824 21ur-3838 21ur-3993 21ur-3995
21ur-409 21ur-4109 21ur-4138 21ur-4180 21ur-4225 21ur-4291 21ur-4312 21ur-434 21ur-4553 21ur-4612 21ur-4616 21ur-4621 21ur-4820 21ur-4887 21ur-4913 21ur-5 21ur-5218 21ur-5229 21ur-5279 21ur-5389 21ur-5470 21ur-549 21ur-5535 21ur-5629 21ur-5640
21ur-5744 21ur-5791 21ur-5867 21ur-591 21ur-592 21ur-6072 21ur-6138 21ur-6245 21ur-6279 21ur-6356 21ur-6358 21ur-6404 21ur-6489 21ur-6496 21ur-6544 21ur-6651 21ur-6681 21ur-6721 21ur-6740 21ur-6749 21ur-6793 21ur-7131 21ur-7304 21ur-7330 21ur-7369
21ur-7377 21ur-7385 21ur-7402 21ur-7544 21ur-7600 21ur-7749 21ur-7825 21ur-7860 21ur-7892 21ur-7899 21ur-7955 21ur-7991 21ur-8090 21ur-8108 21ur-8209 21ur-8256 21ur-8258 21ur-8297 21ur-8401 21ur-8450 21ur-8564 21ur-8573 21ur-865 21ur-8653 21ur-8660
21ur-8662 21ur-8796 21ur-8837 21ur-8844 21ur-8851 21ur-8859 21ur-8870 21ur-8889 21ur-8907 21ur-8935 21ur-8976 21ur-9015 21ur-9016 21ur-926 21ur-9319 21ur-944 21ur-9475 21ur-9533 21ur-9614 21ur-9650 21ur-97 21ur-9818 21ur-982 21ur-9826 aakb-1
aakb-2 aakg-5 aat-3 abcf-2 abcf-3 abhd-3.2 abhd-5.2 acin-1 acl-1 acl-2 acl-6 aco-1 aco-2 acox-1.1 acs-19 acs-2 act-1 act-2 acy-3 adbp-2 adr-1 adss-1 adt-2 aex-4 affl-2
agef-1 agl-1 ags-3 agt-2 AH9.7 aha-1 ahcy-1 ahsa-1 ain-1 aip-1 air-2 ajm-1 aka-1 akap-17A alg-1 alg-2 alg-5 algn-13 algn-14 algn-5 algn-6 alh-1 allo-1 aly-2 amph-1
ani-1 anr-43 ant-1.1 apa-2 apb-1 apm-1 aps-1 aps-2 aps-3 aqp-9 arf-6 ari-1.4 arid-1 arp-11 arrd-14 arrd-18 arrd-19 arrd-20 arrd-21 arv-1 arx-3 asb-2 asg-2 ash-2 asna-2
atad-3 atf-4 atf-6 atf-7 atg-16.1 atg-18 atg-3 atg-9 athp-1 atp-1 atp-3 attf-2 attf-3 atx-2 B0041.8 B0041.9 B0205.9 B0207.6 B0212.7 B0212.t1 B0244.t2 B0250.15 B0250.19 B0280.21 B0280.22
B0334.12 B0350.73 B0350.t1 B0361.13 B0393.10 B0393.12 B0412.6 B0412.7 B0432.10 B0454.14 B0454.20 B0454.22 B0454.25 B0464.6 B0464.9 B0491.6 B0511.17 B0523.6 B0546.4 baf-1 bag-1 bath-36 bath-42 bca-1 bcmo-2
best-1 best-21 bet-2 bli-1 bli-6 bmy-1 bop-1 brc-1 bre-4 btbd-10 btf-1 C01A2.1 C01B10.3 C01B10.9 C01B9.5 C01C4.5 C01G10.10 C01G10.7 C01G10.9 C01G8.10 C02B4.8 C02B4.t2 C02B8.6 C02F12.t1 C02F4.11
C02F5.15 C03A3.2 C03B1.16 C03F11.4 C03F11.t1 C03H5.3 C03H5.5 C04A11.t1 C04A2.16 C04C11.8 C04E7.7 C04E7.t1 C04G6.12 C05B10.19 C05D2.13 C05D2.16 C05D2.17 C05G6.t1 C06A1.9 C06A5.3 C06A6.14 C06A6.2 C06B8.7 C06G1.t1 C07A12.19
C07A9.14 C07A9.9 C07E3.15 C07H6.2 C07H6.9 C08B11.13 C08D8.3 C08D8.6 C08E8.12 C08F8.13 C08F8.9 C09B7.2 C09B9.80 C09B9.t1 C09E7.7 C09G1.2 C09H10.11 C09H10.13 C10C6.8 C10F3.15 C10G8.9 C13G3.6 C13G3.8 C14A11.5 C14A11.9
C14B1.2 C14B9.10 C14B9.13 C14B9.t2 C14C10.8 C14F11.14 C14F11.16 C14F11.26 C14F11.29 C14F11.31 C14F11.t1 C14F5.10 C14F5.11 C15C6.3 C15C6.5 C15C6.t1 C15C7.12 C15F1.15 C15H11.11 C16A11.2 C16A3.14 C16B8.t2 C16B8.t3 C16C10.4 C16C8.t1
C16C8.t2 C16D9.10 C16D9.11 C16D9.12 C16D9.13 C16D9.t2 C16H3.3 C16H3.6 C16H3.t1 C17C3.22 C17C3.23 C17G1.9 C17G10.14 C17H12.2 C17H12.31 C17H12.32 C17H12.35 C18A11.13 C18A11.t1 C18A11.t2 C18A3.12 C18A3.14 C18B12.4 C18B12.9 C18B2.4
C18C4.17 C18D11.3 C18E9.5 C18H7.16 C23G10.7 C23H4.10 C23H4.11 C24G6.10 C24G6.12 C24H10.2 C24H11.13 C24H11.2 C24H11.t1 C24H12.4 C25A1.15 C25A1.16 C25F6.1 C25F6.23 C25F6.6 C25F6.t2 C25F6.t3 C25F6.t4 C26B2.12 C26B2.7 C26C6.12
C26C6.13 C26C6.14 C26F1.13 C26F1.14 C26F1.3 C27C12.1 C27C12.4 C27F2.9 C27H5.9 C27H6.5 C28A5.7 C28G1.10 C28G1.2 C28G1.8 C28G1.9 C28G1.t1 C28G1.t2 C28G1.t3 C29E4.12 C29F7.t2 C30C11.14 C30E1.9 C31E10.5 C31E10.6 C32D5.11
C32D5.8 C33A12.19 C33A12.3 C33A12.4 C33B4.4 C33G3.12 C33G3.t2 C34B7.1 C34C12.2 C34C12.8 C34D10.1 C34F6.14 C34G6.13 C35E7.t1 C36A4.12 C36B1.16 C36E6.2 C36E8.11 C37A2.8 C37A2.t1 C37H5.13 C37H5.15 C37H5.16 C37H5.5 C38C6.9
C38C6.t1 C39B5.5 C40C9.6 C40C9.8 C40C9.t1 C40H5.13 C40H5.t1 C41C4.11 C41C4.15 C41C4.9 C41G11.18 C41G11.20 C42D8.14 C42D8.t1 C43G2.25 C43G2.26 C43G2.30 C43G2.t1 C44C10.11 C45B11.8 C45B11.9 C45G9.11 C45G9.2 C46C2.12 C46C2.8
C46F11.7 C46F11.8 C47D12.2 C47E8.4 C47G2.3 C48C5.t1 C48C5.t2 C48C5.t3 C49A9.10 C49F5.t1 C49F8.10 C49H3.14 C49H3.3 C50B6.3 C51E3.12 C51F7.3 C51F7.4 C52B11.5 C52B9.4 C52E4.14 C52E4.8 C52G5.t1 C53A5.18 C53B4.3 C53B7.8
C53C7.6 C53C7.t1 C53C7.t2 C53C7.t3 C54C6.9 C54E4.10 C54E4.5 C55A6.1 C55A6.10 C55B7.3 C56A3.4 C56A3.5 C56C10.15 C56G7.4 C56G7.t1 cab-1 cacn-1 calf-1 cap-1 cap-2 cash-1 cav-2 cbp-1 ccar-1 ccch-1
ccch-3 ccdc-47 cct-1 cct-7 cct-8 ccz-1 CD4.14 CD4.17 CD4.18 CD4.19 cdc-14 cdc-48.1 cdc-6 cdk-11.2 cdk-7 cdk-9 cdl-1 cdo-1 cebp-1 cec-5 ced-5 ced-9 cee-1 ceh-38 cel-1
cept-2 cert-1 cest-5.1 cfim-1 cgh-1 chaf-2 chch-3 chd-7 chin-1 chmp-7 chp-1 chst-1 cids-2 citk-2 cku-80 clec-126 clec-150 clh-5 clip-1 clpp-1 cls-2 clsp-1 clu-1 cmk-1 cmtr-1
cnb-1 cnk-1 cnnm-2 coa-3 coa-4 cogc-2 cogc-3 cogc-4 col-178 col-184 col-185 col-38 col-42 col-63 col-71 col-72 col-93 copb-2 copz-1 cox-5A cox-5B cox-6A cox-6B cox-6C cpf-2
cpn-3 cpr-4 cpr-9 cpsf-1 cpt-2 crh-1 cri-2 crt-1 csb-1 csn-1 ctf-4 cul-3 cul-4 cup-14 cup-2 cutl-23 cyc-1 cyc-2.1 cye-1 cyn-1 cyn-10 cyn-4 cyn-7 cyp-33C4 cyp-33C6
cyp-33C7 cyp-34A8 cyp-43A1 czw-1 D1005.10 D1005.4 D1007.20 D1007.22 D1046.11 D1046.6 D1046.t1 D2005.4 D2021.5 D2021.6 D2023.1 D2023.12 D2024.15 D2024.4 D2030.2 D2096.14 dad-1 daf-10 daf-15 daf-16 dagl-2
dao-5 dap-1 dbt-1 dcn-1 ddp-1 ddx-17 dgat-2 dhhc-1 dhhc-10 dhhc-4 dhhc-7 dhhc-9 dhs-2 dhs-25 dhs-8 din-1 DL2.1 DL2.2 dlc-1 dld-1 dli-1 dlst-1 dnc-3 dnj-11 dnj-13
dnj-14 dnj-19 dnj-22 dnj-28 dnj-29 dnj-7 dnj-9 dnsn-1 dot-1.1 dpm-3 dpy-22 dpy-23 dpy-27 dpy-30 dpyd-1 drap-1 drr-2 dscc-1 dyn-1 E01B7.2 E01G4.3 E01G4.7 E01H11.t1 E02D9.1 E02H1.1
E03E2.2 E03E2.t1 E03E2.t3 E04F6.6 ears-2 eas-1 eat-16 ech-1.2 ech-5 ecps-1 edc-4 eea-1 eef-1A.1 eef-1A.2 eef-1B.1 eef-1G eef-2 eel-1 eelo-1 eelo-2 efl-1 egas-1 egg-5 egl-21 egl-30
egl-4 ego-2 eif-2Bbeta eif-2Bdelta eif-3.B eif-3.C eif-3.D eif-3.E ekl-1 ekl-4 ekl-5 ekl-6 elb-1 elmd-1 elof-1 emb-1 emb-4 emc-6 enee-1 enpl-1 enu-3.1 eor-2 epc-1 epg-5 epg-6
epg-7 epg-8 epg-9 epn-1 erfa-3 erh-1 erm-1 evl-14 exoc-7 exos-4.1 exos-8 F01D4.5 F01D5.12 F01D5.14 F01G12.15 F01G12.t1 F01G4.6 F02C12.3 F02D10.11 F02D10.12 F02D10.14 F02D10.t2 F02E9.1 F02E9.3 F02E9.5
F02H6.72 F02H6.t1 F07A11.15 F07E5.5 F07H5.5 F08F3.12 F08F3.4 F08F3.8 F08G12.3 F08G2.12 F08G2.13 F08G2.17 F08G2.5 F08G5.18 F08G5.3 F08G5.t1 F08G5.t2 F08G5.t3 F09A5.11 F09B9.7 F09B9.8 F09B9.t1 F09C8.2 F09E10.10 F09E10.14
F09E5.11 F09E5.18 F09E5.22 F09E5.3 F09E5.9 F09G2.14 F09G2.2 F10C1.17 F10C1.18 F10C1.t2 F10D7.5 F10E7.12 F10E9.11 F10E9.4 F10E9.5 F10E9.7 F11A10.9 F11C1.1 F12D9.18 F12D9.t1 F12D9.t2 F12D9.t6 F12F6.11 F12F6.13 F12F6.14
F12F6.17 F13A7.14 F13C5.2 F13D11.13 F13D11.9 F13G3.10 F13H8.2 F14B4.4 F14B4.t2 F14B6.3 F14B6.t1 F14B8.t1 F14F7.6 F14F7.t1 F15B9.14 F15B9.t1 F15D3.t1 F15E6.3 F15G9.8 F15G9.t1 F15G9.t2 F16A11.13 F16A11.5 F16A11.7 F16B12.6
F16G10.6 F17A2.t1 F17C11.15 F17C11.20 F17C11.21 F17C11.24 F17C11.4 F17E5.2 F17H10.1 F17H10.8 F17H10.t1 F18C5.10 F18C5.13 F18C5.t1 F18E3.13 F19B10.1 F19C6.11 F19C6.2 F19H6.t1 F19H8.6 F19H8.t1 F20D1.3 F20D12.12 F21C10.10 F21C10.3
F21C3.t1 F21D5.7 F22B3.16 F22D3.4 F22D3.7 F22D6.14 F22E12.10 F22E12.9 F22G12.t1 F23D12.t1 F23D12.t2 F25B4.4 F25D1.10 F25D1.11 F25D7.11 F25D7.9 F25F6.3 F25F6.4 F25F6.t1 F25F6.t2 F25G6.9 F25H2.15 F25H9.7 F26A3.4 F26D10.23
F26E4.14 F26E4.16 F26F2.7 F26F4.14 F26F4.9 F27C1.16 F27C1.17 F27C1.2 F27D4.4 F27D4.7 F27D9.12 F28C10.3 F28D1.13 F28F8.12 F28F8.t3 F28H6.8 F28H6.t2 F28H6.t3 F29A7.3 F29A7.6 F29B9.11 F29C4.12 F29C4.9 F29C4.t1 F29F11.15
F29F11.21 F29F11.8 F29G9.10 F30A10.9 F30H5.4 F31D4.2 F31E8.8 F31F7.5 F31F7.6 F32A11.1 F32A6.12 F32A6.t1 F32B5.6 F32D8.13 F32D8.14 F32D8.5 F32E10.10 F33A8.11 F33C8.7 F33C8.9 F33G12.t1 F34H10.7 F34H10.t1 F35A5.10 F35A5.8
F35A5.t1 F35D11.4 F35F10.1 F35H8.10 F35H8.t1 F36A2.7 F36A2.9 F36H1.13 F36H12.14 F36H12.65 F36H12.66 F37C4.4 F37F2.2 F37F2.4 F38A1.8 F38A5.2 F38B7.15 F38B7.16 F38B7.3 F38E1.6 F38E11.10 F38E11.14 F38E11.25 F38E11.9 F38E9.8
F39B1.5 F39B1.t1 F39B2.14 F39B2.3 F39G3.3 F39H11.1 F40B5.2 F40F11.3 F40F11.5 F40F11.6 F40F4.7 F40F9.14 F40F9.15 F41A4.3 F41A4.t1 F41D9.t3 F41H10.4 F42A10.11 F42A10.12 F42A10.5 F42A10.t1 F42A10.t2 F42A6.6 F42D1.t1 F43H9.4
F43H9.5 F44A2.10 F44A2.t1 F44B9.11 F44E5.14 F44E5.4 F44E5.5 F44E7.17 F44E7.4 F44E7.9 F45G2.12 F45G2.t1 F46B6.15 F46F2.12 F46G11.19 F46G11.t1 F46G11.t2 F46H5.2 F46H5.4 F47B10.11 F47B7.10 F47B7.12 F47B7.2 F47B8.3 F47D12.9
F47E1.13 F47E1.t1 F47F6.13 F47F6.15 F47G4.9 F47G6.t1 F48A11.4 F48B9.8 F48E8.8 F48G7.4 F49C5.14 F49C5.15 F49C5.t2 F49C5.t4 F49D11.12 F49D11.13 F49D11.t1 F49D11.t2 F52D10.12 F52D10.7 F52H2.10 F52H2.14 F52H2.5 F52H2.t1 F52H2.t2
F53A2.9 F53C11.5 F53C3.1 F53C3.6 F53E10.1 F53H4.4 F53H4.6 F54C4.4 F54C9.12 F54C9.14 F54C9.16 F54C9.17 F54D10.5 F54D11.4 F54D5.18 F54D5.22 F54D5.9 F54D8.7 F54E7.10 F54E7.11 F54F11.6 F54F2.13 F54F7.t1 F54F7.t2 F54H12.9
F55A11.1 F55A11.10 F55A11.11 F55A11.13 F55A12.16 F55A12.5 F55A4.4 F55C10.8 F55C12.10 F55D12.1 F55F10.1 F55F8.3 F55G7.1 F55G7.6 F55G7.t2 F55H12.7 F56A11.12 F56A12.8 F56A8.10 F56A8.3 F56B3.11 F56C3.7 F56C3.t1 F56D12.10 F56F10.10
F56F3.10 F56F3.11 F56F3.t1 F56G4.6 F57A10.2 F57A8.1 F57B10.17 F57C2.5 F57F5.7 F57F5.t1 F57G12.1 F57G12.6 F58A3.6 F58D5.t1 F58F12.1 F58G1.11 F59A6.11 F59A7.8 F59B1.8 F59C12.10 F59C12.11 F59C12.9 F59C12.t3 F59C6.15 F59C6.18
F59C6.19 fah-1 fahd-1 famh-136 farl-11 fat-6 fau-1 fbxa-190 fbxa-202 fbxa-72 fbxa-90 fbxb-58 fbxb-72 fbxb-85 fbxc-44 fbxl-2 fce-2 fdx-2 fem-2 fib-1 fipr-17 fkb-1 fkb-6 fld-1 frg-1
frm-10 ftt-2 fubl-2 fubl-3 fum-1 fust-1 gakh-1 gap-3 gbh-2 gcc-1 gcn-1 gcy-33 gda-1 gfi-3 gfm-1 git-1 gldi-4 glel-1 glit-1 gln-3 glo-4 glr-6 gly-5 gmeb-1 gmps-1
gob-1 got-1.2 gpa-7 gpap-1 grk-1 grld-1 gsp-1 gss-1 gst-1 gst-20 gst-27 gst-9 gstk-1 gsy-1 gtbp-1 gtsf-1 gut-2 H06A10.3 H06A10.t1 H06I04.11 H06I04.12 H06I04.13 H06I04.8 H06I04.9 H14A12.8
H14E04.2 H18N23.2 H21P03.8 H21P03.9 H36N01.1 H36N01.4 H37A05.6 H41C03.3 hach-1 haf-3 har-1 hat-1 hda-1 hda-6 hex-3 hgo-1 hinf-1 his-24 his-37 his-61 his-62 his-67 his-68 hlh-11 hlh-30
hmg-1.1 hmg-1.2 hmg-6 hmgr-1 hmgs-1 hpo-29 hpo-9 hpr-17 hpr-9 hrg-1 hrpa-1 hrpf-2 hrpk-1 hrpr-1 hrpu-1 hrpu-2 hsp-1 hsp-110 hsp-3 hsp-6 hsp-60 hsp-70 hsp-90 hsr-9 hst-2
hst-6 htz-1 hut-1 hxk-2 hxk-3 hyls-1 icd-1 idhb-1 idhg-1 idpp-5 ife-2 ife-4 ifet-1 iff-2 ift-43 ift-81 ify-1 ikke-1 ile-1 ile-2 ima-2 imb-1 imb-2 imb-3 immt-1
imp-2 ins-39 intk-1 ints-2 ints-4 ints-8 ints-9 ipgm-1 ipla-2 ipla-3 ipla-6 ippk-1 ivns-1 jmjd-1.2 jmjd-4 jtr-1 jun-1 K01A12.9 K01A12.t2 K01A12.t4 K01A12.t5 K01G5.10 K02A4.4 K02A4.9 K02A4.t1
K02A6.3 K02B12.11 K02B12.t1 K02B9.6 K02B9.9 K02C4.2 K02C4.7 K02C4.8 K02D10.4 K02D7.8 K02D7.t1 K02E2.11 K02F2.11 K02F3.13 K02F3.2 K03B8.18 K03B8.t1 K04A8.t3 K04B12.2 K04B12.8 K04C1.2 K04C2.11 K04C2.t1 K04C2.t2 K04C2.t3
K04D7.17 K04D7.8 K04F10.1 K04F10.7 K04G7.1 K05C4.2 K05C4.7 K06A4.13 K06A4.t1 K06G5.6 K06H7.2 K07A1.19 K07A1.t1 K07A9.5 K07A9.6 K07C10.2 K07C10.5 K07C10.6 K07C10.t1 K07C5.11 K07C5.13 K07C5.3 K07D4.1 K07D4.2 K07E3.1
K07E3.2 K07F5.21 K07H8.16 K08B12.6 K08B5.2 K08D12.3 K08E7.11 K08E7.12 K08E7.t1 K08F11.6 K08F11.7 K08F4.14 K08F4.3 K08H2.10 K09A11.t1 K09C8.11 K09C8.t1 K09D9.1 K09E2.3 K10B2.4 K10B3.5 K10C3.10 K10D2.5 K10H10.11 K10H10.14
K11C4.6 K11D2.4 K11E4.t2 K11E4.t3 K11H12.12 K11H12.13 K11H12.8 K11H3.11 K11H3.9 K11H3.t2 K12H4.5 kbp-4 kel-3 kgb-1 kin-14 kin-29 klc-1 kle-2 klp-18 knl-2 knl-3 ksr-2 kup-1 kvs-3 larp-1
larp-5 ldp-1 lec-12 lec-2 lelo-4 lem-2 lem-4 let-70 let-721 lev-9 lgc-25 lgg-2 lhgd-1 lias-1 lig-4 lin-13 lin-15B lin-23 lin-28 lin-35 lin-36 lin-46 lin-49 lin-53 lin-54
lin-59 lin-66 lin-7 lin-9 linc-100 linc-105 linc-108 linc-143 linc-22 linc-27 linc-50 linc-7 linc-73 linc-78 linc-81 linc-84 linc-91 linc-92 lis-1 LLC1.120 lmp-1 lntl-1 lpd-6 lpd-7 lpd-9
lron-10 lron-14 lrpr-1 lst-5 lst-6 lsy-13 lsy-2 ltd-1 luc-7L3 M01E10.5 M01E10.t1 M01E5.t1 M01F1.4 M01F1.9 M02B7.2 M02D8.3 M02E1.1 M02F4.12 M02F4.t1 M02F4.t2 M03C11.3 M106.6 M117.11 M117.12 M163.12
M163.13 M163.15 M163.19 M57.t1 M7.15 M88.10 maa-1 madd-3 madf-11 madf-9 maea-1 mafr-1 mak-2 malt-1 manf-1 mans-3 mask-1 mat-1 math-33 mbf-1 mbk-1 mboa-7 mca-2 mcd-1 mcm-10
mcm-2 mcm-4 mcrs-1 mdf-1 mdf-2 mdt-1.2 mdt-19 mdt-22 mdt-26 mdt-6 mdt-9 mec-6 meic-1 mekk-3 mel-26 mel-46 memb-1 mes-2 met-1 metl-1 mev-1 mex-1 mfsd-13.1 mgrn-1 mics-1
micu-1 micu-3 mif-3 mif-4 mig-38 mig-5 mir-2 mir-2214 mir-2218.1 mir-229 mir-241 mir-353 mir-354 mir-47 mir-4929 mir-4936 mir-52 mir-53 mir-54 mir-55 mir-5549 mir-5595 mir-56 mir-64 mir-65
mir-66 mir-80 mir-8186.2 mir-8209 misc-1 mix-1 miz-1 mlcd-1 mma-1 mmab-1 moag-4 mob-3 mocs-1 moe-3 mog-4 mom-1 mpdu-1 mppb-1 mpz-3 mpz-5 mrck-1 mrg-1 mrpl-1 mrpl-12 mrpl-17
mrpl-18 mrpl-28 mrpl-35 mrpl-40 mrpl-45 mrpl-47 mrpl-49 mrpl-55 mrpr-1 mrps-16 mrps-17 mrps-21 mrps-24 mrps-28 mrps-31 mrps-35 mrps-7 mrt-2 msp-52 msra-1 mtcu-2 mtm-3 mtm-5 mut-15 myrf-1
myrf-2 nap-1 nars-1 nas-10 nasp-2 natc-1 nath-10 nbet-1 ndab-2 ndk-1 ndua-2 ndua-8 ndub-8 nduc-2 nduf-11 nduf-2.2 nduf-6 nduf-7 nduf-9 ndus-8 nduv-3 ndx-6 nekl-2 nep-26 nfm-1
nfya-1 ngat-1 nhl-2 nhr-104 nhr-119 nhr-131 nhr-132 nhr-135 nhr-142 nhr-154 nhr-178 nhr-255 nhr-35 nhr-40 nhr-47 nhr-48 nhr-49 nhr-50 nhr-56 nhr-57 nhr-58 nhr-66 nhr-68 nhr-87 nhx-5
nifk-1 nipi-3 nkat-3 nmad-1 nmat-2 noca-2 nog-1 nol-10 nol-14 nol-56 nol-58 nola-3 nos-3 nosr-1 npp-12 npp-13 npp-14 npp-18 npp-19 npp-20 npp-3 npp-6 npp-7 npp-8 nra-2
nrde-2 nrde-4 nse-4 nsf-1 nspc-17 nstp-6 ntfc-1 ntl-11 ntl-2.1 nucb-1 num-1 nuo-1 nuo-2 nurf-1 nxf-1 nxt-1 oac-14 oatr-1 oga-1 otub-2 paa-1 pabp-2 pafo-1 pak-2 panl-3
paqr-1 par-2 par-5 pas-1 pas-4 pash-1 pbrm-1 pbs-1 pbs-7 pcaf-1 pcf-11 pcmd-1 pcn-1 pcrg-1 pde-12 pde-2 pde-6 pdhk-2 pdi-1 pdi-2 pdi-3 pdi-6 pdtf-1 peb-1 pept-1
perm-3 pfd-1 pfd-3 pfd-6 pfs-2 pgph-3 phb-2 phf-14 phip-1 phka-1 phm-2 pifk-1A pifk-1B pig-1 pigm-1 piit-1 pinn-1 pir-2 pix-1 pkc-3 pkhm-2 plp-2 plrg-1 pmk-2 pmlr-1
pmp-2 pms-2 pmt-1 pnn-1 pnpt-1 pola-1 pold-1 polh-1 popl-1 ppcd-1 ppgn-1 pph-4.1 ppk-3 ppm-1.A ppm-1.G ppm-2 pptr-2 pqbp-1.2 pqn-20 pqn-21 pqn-27 pqn-51 pqn-59 pqn-70 pqn-71
pqn-87 praf-3 prel-3 pri-2 prmt-6 pro-1 prp-19 prp-31 prp-40 prp-8 prpf-4 ptpn-22 ptrn-1 puf-9 pus-1 R01B10.7 R01E6.19 R01H5.2 R01H5.t1 R03E1.5 R03E1.t1 R03E1.t2 R03E9.7 R03G8.4 R04A9.t1
R04B5.5 R04D3.t2 R04D3.t3 R04E5.8 R04E5.9 R04F11.2 R04F11.5 R05F9.14 R05G6.5 R06C1.10 R06C1.4 R06C1.8 R06F6.12 R07E4.3 R07E4.5 R07E5.16 R07E5.7 R08D7.4 R08F11.1 R09E12.9 R106.6 R106.8 R107.5 R10D12.13 R10E11.10
R10E11.6 R10E4.1 R11.t1 R11.t2 R11.t3 R11B5.3 R11B5.t2 R11E3.1 R12C12.13 R12C12.6 R12C12.8 R12E2.18 R13A5.16 R13A5.7 R13G10.5 R144.16 R148.3 R151.11 R151.12 R160.11 R166.2 R186.3 R186.8 R31.7 rab-18
rab-3 rab-5 rab-7 rack-1 rad-51 rad-54.L rae-1 ran-4 ran-5 ras-1 rbc-2 rbd-1 rbf-1 rbg-1 rbg-2 rbg-3 rbm-25 rbm-39 rbm-7 rbr-2 rcor-1 rde-10 rde-12 rde-2 rde-8
reps-1 rfc-4 rfgp-1 rfip-1 rga-2 rga-8 rgef-1 rgs-6 rheb-1 rhy-1 rib-2 ric-19 rict-1 ril-1 riok-2 rme-4 rncs-1 rnf-121 rnh-2 rnp-6 rocf-1 rom-4 rom-5 romo-1 rpa-2
rpac-19 rpb-10 rpb-11 rpb-12 rpb-3 rpb-7 rpl-11.2 rpl-12 rpl-13 rpl-14 rpl-15 rpl-17 rpl-18 rpl-18A rpl-21 rpl-22 rpl-23 rpl-23A.2 rpl-24 rpl-28 rpl-29 rpl-3 rpl-31 rpl-32 rpl-35
rpl-35A rpl-36 rpl-36A rpl-37.1 rpl-37A rpl-38 rpl-39 rpl-4 rpl-41.2 rpl-5 rpl-6 rpl-7A rpl-8 rpl-9 rplp-2.1 rpn-11 rpn-2 rpn-3 rpn-9 rpoa-12 rpr-1 rps-10 rps-12 rps-14 rps-15
rps-15A rps-17 rps-18 rps-19 rps-20 rps-21 rps-23 rps-24 rps-26 rps-27A rps-28 rps-29 rps-3 rps-3A rps-4 rps-5 rps-6 rpsa-1 rpt-2 rrn-4.7 rrn-4.8 rsa-2 rsd-3 rsl-24D1 rsp-1
rsp-2 rsp-5 rsp-6 rsp-8 rsr-1 rtcb-1 rte-1 rte-2 rte-4 rtw-5 rund-1 ruvb-1 ruvb-2 sac-2 sap-140 sar-1 sas-4 sas-5 sax-1 sbt-1 scc-2 scd-1 sco-1 scpl-3 scpr-1
scyl-1 sdc-2 sdha-1 sec-15 sec-16A.2 sec-24.1 sec-3 sec-61.A sec-61.B sec-61.G seip-1 sel-10 sem-5 serp-1.1 set-16 set-2 set-21 set-26 set-4 sftb-1 sftb-6 sgt-1 simr-1 sip-1 sir-2.2
ska-1 ska-3 slc-25A42 slc-25A51 sld-2 slmp-1 slr-2 slrp-1 sls-1.9 sls-2.1 sls-2.13 sls-2.14 sls-2.15 sls-2.16 sls-2.17 sls-2.18 sls-2.19 sls-2.2 sls-2.3 sls-2.4 sls-2.5 sls-2.6 sls-2.8 sls-2.9 sluh-7
sly-1 sma-10 sma-2 smap-1 smg-8 smgl-2 smo-1 smr-1 smrd-1 sms-2 sms-3 smu-1 smu-2 smy-2 sna-3 snb-1 snr-1 snr-3 snr-4 snr-6 snrp-3 snrp-40.1 snt-2 snu-23 snu-66
snx-1 snx-13 snx-3 somi-1 sop-2 sor-3 spas-1 spat-1 spat-2 spat-3 spc-1 spcs-2 spcs-3 spd-1 spd-5 spds-1 spe-39 spe-46 spe-48 spgt-1 spig-12 spig-18 spk-1 spn-4 spp-26
sptl-3 sqd-1 srd-44 sre-23 srh-16 sri-5 srp-7 srpa-68 srpr-1.1 srpr-1.2 srpr-2.1 srpr-2.2 srx-21 ssup-72 sta-1 sti-1 sto-4 str-176 sucl-1 sucl-2 sup-24 sup-35 sup-5 sup-6 sup-7
supr-1 swp-1 sws-1 swsn-3 swsn-6 swsn-7 syf-2 syf-3 sym-3 sym-4 symk-1 syx-5 szy-20 T01B4.7 T01B4.t1 T01C1.9 T01C1.t1 T01C8.2 T01C8.9 T01D1.4 T01D1.8 T02E1.9 T03F7.14 T03F7.8 T03G6.t1
T04A8.17 T04A8.8 T04C10.7 T04C10.8 T04C12.18 T04C12.19 T04C12.24 T04C12.27 T04C12.29 T04C12.8 T04D3.t4 T04F8.2 T04G9.6 T05A12.3 T05A12.4 T05A6.10 T05B11.10 T06C12.16 T06D8.11 T06D8.17 T06D8.9 T06E4.17 T06E8.2 T06E8.3 T06G6.13
T06G6.15 T06H11.17 T06H11.18 T06H11.t2 T07A9.12 T07A9.15 T07D3.12 T07E3.4 T07F10.3 T07H6.t1 T07H6.t2 T08A9.15 T08A9.t1 T08B6.64 T08G5.11 T08G5.18 T09B4.t1 T09B4.t2 T09B9.4 T09F3.4 T10B10.13 T10B10.t1 T10B10.t2 T10B5.13 T10B5.3
T10B5.4 T10B9.11 T10B9.12 T10C6.15 T13C5.6 T13H2.9 T14B1.1 T14F9.13 T14F9.16 T14F9.19 T14F9.20 T14F9.t1 T14G11.1 T14G8.3 T16G1.18 T16G1.9 T18D3.t1 T19A6.1 T19B4.8 T19B4.9 T19C3.11 T19E7.26 T19H5.4 T20B12.12 T20D4.13
T20F10.2 T20F7.1 T21B4.18 T21B4.19 T21B4.t1 T21C12.9 T21D12.7 T22A3.11 T22A3.t1 T22B7.14 T22B7.16 T22B7.7 T22C1.1 T22C1.11 T22C1.12 T22C1.17 T22F7.t1 T23F1.8 T23F1.9 T23F1.t1 T23F1.t2 T23F11.10 T23F11.9 T23F6.3 T23G11.11
T23G11.12 T23H2.3 T23H4.t1 T24A11.7 T24A11.8 T24B8.12 T24B8.22 T24B8.7 T24D3.2 T24H10.1 T24H10.11 T25B6.10 T25B6.t2 T25C12.6 T25E4.3 T25E4.t1 T26A5.10 T26A8.6 T26C11.t1 T26E3.4 T26G10.1 T27A1.1 T27A3.12 T27A3.9 T27A8.8
T27E9.2 T27F2.5 T27F2.6 T27F7.8 T28B11.1 T28B11.14 T28B11.17 T28B11.18 T28B4.14 T28B4.t1 T28B8.1 T28D6.10 T28D6.13 T28D6.15 T28F2.1 T28F2.t1 T28F4.1 taf-11.3 taf-12 taf-4 taf-8 tag-123 tag-124 tag-266 tag-267
tag-280 tag-281 tag-322 tag-340 tag-342 tag-353 tag-65 tasp-1 tba-2 tbb-1 tbc-11 tbc-14 tbg-1 tcer-1 teg-1 tent-5 tftc-1 thoc-5 thoc-7 thum-1 tiar-1 tiar-2 tif-1A tig-2 tim-1
timm-17B.1 timm-23 tin-9.2 tlk-1 tmbi-4 tmed-10 tmem-107 tmem-39 tofu-1 tom-1 tomm-20 top-2 tos-1 tpa-1 trap-1 trap-2 trap-3 tre-1 trm-1 trm-2A trm-61A trr-1 try-3 tsp-21 tsr-2
ttc-37 ttc-4 ttc-5 ttc-7 ttll-4 ttr-41 ttr-45 tts-1 tub-2 tufm-2 twf-2 twk-10 twk-25 twk-5 txdc-9 tyr-3 uba-2 ubc-3 ubc-6 ubc-9 ubh-4 ubl-5 ubq-2 ubql-1 ubxn-2
ubxn-3 ucr-2.1 ucr-2.2 uev-1 ufd-2 ufd-3 uggt-1 ugt-13 ugt-18 ugt-20 ugt-26 ugt-49 ugt-50 ugt-64 ugtp-1 ulp-2 umps-1 unc-115 unc-14 unc-16 unc-23 unc-26 unc-37 unc-40 unc-76
unc-85 unc-94 uncp-18 urm-1 usp-14 usp-3 usp-39 usp-4 usp-48 usp28 vab-10 vbh-1 vdac-1 VF13D12L.3 VF15C11L.1 VF15C11L.2 vha-12 vha-13 vha-15 vha-8 vha-9 vig-1 vit-4 vnut-1 vpr-1
vps-2 vps-25 vps-32.1 vps-33.2 vps-37 vps-39 vps-4 vps-45 vps-51 vps-60 vps-72 vrp-1 vwa-8 W01C9.6 W01D2.3 W01D2.7 W01D2.8 W01D2.9 W01G7.4 W01H2.11 W02B3.3 W02C12.4 W02D9.2 W02F12.11 W02F12.4
W02H3.t1 W02H5.11 W02H5.17 W02H5.2 W03C9.11 W03C9.5 W03C9.9 W03C9.t1 W03F8.4 W03F9.1 W03G11.t1 W03H9.2 W04A8.6 W04B5.3 W04B5.5 W04C9.2 W04C9.4 W04C9.6 W04D2.14 W04D2.4 W04D2.7 W05B2.8 W05H12.4 W05H9.4 W06B11.7
W06B11.9 W06H8.12 W06H8.14 W06H8.16 W06H8.17 W06H8.5 W06H8.6 W08E12.7 W08G11.6 W09B6.4 W09C5.12 W09D6.10 W09D6.5 W09D6.t1 W09D6.t2 W09G10.t1 W09G10.t3 W10G11.t1 W10G11.t2 wac-1.1 wapl-1 WBGene00016041 WBGene00021803 WBGene00195249 wbp-4
wdr-23 wdr-46 wee-1.3 wht-3 wip-1 wrb-1 wrm-1 wrt-3 wshc-2 wshc-4 wts-1 wve-1 wwp-1 xbp-1 xnd-1 xpo-2 xpo-3 Y104H12A.t1 Y105C5A.1268 Y105C5A.1272 Y105C5B.19 Y105C5B.5 Y106G6E.7 Y106G6H.16 Y110A7A.23
Y111B2A.12 Y111B2A.25 Y111B2A.32 Y111B2A.33 Y111B2A.34 Y116A8C.9 Y119D3B.12 Y15E3A.13 Y15E3A.8 Y17D7C.3 Y17G7B.18 Y17G7B.25 Y17G9B.5 Y18D10A.3 Y18D10A.4 Y22D7AL.10 Y22D7AL.17 Y22D7AL.6 Y22D7AL.t3 Y22D7AL.t4 Y23H5B.10 Y23H5B.7 Y24D9A.10 Y24D9A.9 Y25C1A.8
Y25C1A.t1 Y25C1A.t2 Y32B12B.2 Y34B4A.15 Y34B4A.7 Y34D9A.3 Y37A1B.330 Y37A1B.331 Y37A1B.332 Y37A1B.334 Y37A1B.336 Y37A1B.337 Y37A1B.t1 Y37B11A.3 Y37B11A.5 Y37E11AM.2 Y37E11C.3 Y37E3.20 Y37E3.29 Y37F4.15 Y38A10A.10 Y38A10A.8 Y38C1AA.1 Y38E10A.22 Y38E10A.24
Y38E10A.t1 Y38F2AR.14 Y38F2AR.16 Y39A1A.21 Y39A1A.22 Y39A1A.28 Y39A1A.29 Y39A1A.t1 Y39B6A.37 Y39B6A.43 Y39B6A.5 Y39B6A.70 Y39B6A.t9 Y39E4B.6 Y39G10AR.24 Y39G10AR.26 Y39G8B.2 Y41C4A.11 Y41C4A.23 Y41C4A.24 Y41C4A.9 Y41D4A.4 Y41D4A.6 Y41D4B.4 Y41E3.459
Y42A5A.1 Y42A5A.11 Y43B11AR.7 Y43D4A.t2 Y43F8B.2 Y43F8C.22 Y45G12B.2 Y46E12BL.2 Y46G5A.18 Y47D3A.1 Y47D3A.14 Y47H9C.14 Y47H9C.8 Y48A6B.3 Y48A6C.4 Y48B6A.18 Y48B6A.23 Y48C3A.20 Y48C3A.25 Y48G1C.8 Y48G8AL.17 Y48G8AL.18 Y48G8AL.19 Y49E10.16 Y49F6B.2
Y49F6B.8 Y4C6B.3 Y4C6B.98 Y4C6B.t1 Y50D4A.4 Y50D4C.5 Y51H4A.939 Y51H7BR.9 Y51H7BR.t1 Y51H7C.7 Y53C10A.17 Y53C10A.18 Y53C12B.1 Y53F4B.39 Y53F4B.47 Y53F4B.48 Y53G8AM.8 Y54E10A.6 Y54E10BR.2 Y54G11A.17 Y54G11A.2 Y54G11A.7 Y54G2A.28 Y54G2A.45 Y54G2A.68
Y54G2A.69 Y54G2A.70 Y54G2A.t3 Y55B1AR.2 Y55F3AM.9 Y55F3AR.2 Y55F3BR.16 Y55F3BR.17 Y55F3BR.6 Y55F3BR.9 Y55F3BR.t1 Y57A10A.38 Y57E12AL.1 Y57E12AL.6 Y57G11C.3 Y57G7A.1 Y59A8B.12 Y59A8B.24 Y59A8B.37 Y59E1B.5 Y59E1B.t2 Y59E9AL.36 Y61A9LA.10 Y62E10A.20 Y62F5A.12
Y65A5A.t2 Y65A5A.t3 Y65B4BR.10 Y66D12A.24 Y67A10A.14 Y67D2.2 Y67D8C.16 Y67H2A.2 Y69E1A.15 Y71A12B.30 Y71A12B.31 Y71D11A.7 Y71F9AL.21 Y71F9AM.7 Y71G12B.30 Y71H2AM.20 Y71H2B.8 Y71H9A.9 Y73B6BL.283 Y73B6BL.29 Y73B6BL.t1 Y73E7A.1 Y73F8A.1160 Y73F8A.1162 Y73F8A.1165
Y74C9A.6 Y75B12B.11 Y75B12B.12 Y75B12B.16 Y75B8A.23 Y75B8A.31 Y75B8A.49 Y77E11A.7 Y7A5A.18 Y7A5A.t2 Y7A5A.t3 Y7A9D.62 Y7A9D.63 Y7A9D.64 Y7A9D.65 Y7A9D.66 Y7A9D.t1 Y7A9D.t2 Y7A9D.t3 Y82E9BR.27 Y82E9BR.3 Y82E9BR.30 Y82E9BR.t1 Y87G2A.1 Y87G2A.18
Y92H12BR.2 Y92H12BR.3 Y94H6A.3 Y95B8A.6 Y97E10AR.1 Y97E10C.1 ZC13.1 ZC395.12 ZC412.12 ZC412.5 ZC412.t1 ZC412.t2 ZC443.3 ZC443.4 ZC443.8 ZC449.10 ZC449.t1 ZC455.14 ZC455.t1 ZC477.3 ZC506.1 ZC581.7 zfp-1 zfp-3 zip-1
zip-11 zip-2 zip-4 zip-9 zipt-9 ZK1067.10 ZK1067.t1 ZK1127.5 ZK1290.22 ZK1290.5 ZK1307.1 ZK1321.4 ZK154.6 ZK154.t3 ZK154.t4 ZK20.8 ZK20.9 ZK228.3 ZK228.t1 ZK265.10 ZK265.11 ZK285.2 ZK287.11 ZK287.12 ZK287.7
ZK377.13 ZK484.10 ZK484.6 ZK484.9 ZK563.8 ZK563.t1 ZK593.13 ZK593.14 ZK6.8 ZK622.1 ZK622.4 ZK622.6 ZK622.8 ZK622.t1 ZK643.9 ZK678.11 ZK678.t1 ZK678.t2 ZK678.t5 ZK688.5 ZK792.10 ZK816.3 ZK816.8 ZK816.9 ZK822.9
ZK822.t1 ZK829.13 ZK829.7 ZK970.10 ZK970.11 ZK973.1 ZK973.11 ZK973.23 ZK994.7 ZK994.t2 zoo-1 ztf-7 ztf-9 zwl-1 zyg-11 zyg-8

Factor: lin-40 (DIOX_N domain-containing protein;ELM2 domain-containing protein)
